Organism: Homo sapiens
Source: Enrichr library PFOCR Pathways 2023
Set type: genes read from a pathway figure of a published paper
Resource: https://pfocr.wikipathways.org/

Genes (17):
AATF, AMBRA1, ATG101, ATG13, ATM, BECN1, DDIT4, DEPTOR, MAK, PARP1, PTEN, RB1CC1, TP53, TSC2, ULK1, ULK2, UVRAG

Gene list: PMC7407194 F3
Study: PMC7407194
